Factor: CBX7 (chromobox 7)
Species: Homo sapiens
Database: GTRD 20.06
Method: at least one ChIP-seq meta-cluster of the factor in the promoter, -1000 to +100 bp from the transcription start site

Bound genes (1063):
ABCC10, ABCC3, ABCD3, ABHD12, ABHD12B, ABHD17B, AC004771.4, AC005480.1, AC005779.2, AC006504.7, AC006566.1, AC006974.1, AC007563.2, AC007566.1, AC008808.1, AC008808.2, AC009133.2, AC010761.5, AC011495.3, AC011595.2, AC012368.1, AC012574.1, AC015660.2, AC016877.3, AC018410.2,
AC024575.1, AC025430.1, AC068205.2, AC068389.2, AC084864.1, AC091133.3, AC093702.1, AC098934.4, AC099786.1, AC100791.2, AC103925.1, AC105389.1, AC110769.2, AC118658.1, AC121338.1, AC129492.2, AC133550.3, AC134312.1, AC138058.1, AC243773.1, ACIN1, ACTR3, ACTR5, ADAM1B, ADAMTSL4,
ADGRV1, ADPRS, ADRA1A, AFAP1, AIP, AJUBA, AKAP17A, AKAP3, AL049874.3, AL353651.1, AL354919.2, AL357140.2, AL359764.1, AL450344.3, ALG14, AMPD3, ANGPTL4, ANKHD1, ANKHD1-DT, ANKHD1-EIF4EBP3, ANKRD19P, ANKRD36B, ANXA11, AP001372.1, AP2S1,
AP3D1, AP3S1, AP3S2, AP4B1, APEX1, APOM, APPL2, AREL1, ARGLU1, ARHGAP27, ARHGEF7-AS2, ARID1A, ARIH2, ARL14EP, ARMC10, ARMH1, ARMH3, ASNSD1, ATF3, ATG12, ATG4A, ATP5F1A, ATP6V0A1, ATP6V0D1, ATP6V1A,
ATP6V1C1, ATXN7, ATXN7L1, ATXN7L3B, B4GALT7, B4GAT1, B4GAT1-DT, BAG3, BAG6, BAMBI, BANP, BARHL1, BAZ1B, BBX, BCL11B, BCL2L1, BDH1, BEND3, BLOC1S3, BMERB1, BMI1, BMP3, BMP4, BMPR1B, BNIP2,
BNIP3L, BORCS7, BPHL, BRF1, BRSK2, BTBD6, BTN2A3P, BX284668.6, BZW1, C14orf119, C14orf39, C19orf47, C1orf74, C1QTNF1, C1QTNF6, C6orf132, C6orf141, C6orf62, C8orf34-AS1, C8orf76, C9, C9orf85, CAB39, CALM1, CALM3,
CAMK2B, CAPG, CASP3, CBX2, CCDC107, CCDC159, CCDC163, CCDC9, CCDC90B, CCL26, CCNA1, CCNC, CCNI, CD55, CD70, CDC27, CDC42EP5, CDHR3, CDK1, CDK12, CDK5RAP3, CDK8, CDKN2A, CDRT4, CELF2,
CENPU, CFAP20, CFAP410, CFAP99, CFL1, CFLAR-AS1, CGN, CHD4, CHD7, CHEK2, CHKB, CHKB-CPT1B, CHKB-DT, CHORDC1, CHP1, CHPT1, CHRD, CHRNE, CHURC1, CHURC1-FNTB, CIB1, CIMAP3, CITED1, CLIC1, CLIP1,
CLIP3, CLN8, CNOT1, CNOT3, CNTD1, COA3, COG3, COL19A1, COL25A1, COL25A1-DT, COMMD2, COPG2, COPS5, COPS7A, COPZ2, COX10-DT, COX7A2, CPAMD8, CPB2-AS1, CPT1C, CREB1, CREB5, CREBBP, CRISPLD2, CSE1L-DT,
CSGALNACT1, CSNK1G1, CSNK1G3, CSPP1, CTIF, CTXND1, CXCL2, CYP26B1, CYP27A1, CYP2R1, DAB2, DACH1, DAXX, DCLRE1A, DCLRE1B, DCP1A, DENND4A, DEPDC1B, DGKI, DISP1, DLGAP1, DLX1, DLX2, DLX6, DMRTA2,
DNAJC19, DNAJC22, DOK1, DONSON, DPEP1, DPP9, DPYS, DRC4, DSTYK, DTNA, DYRK1A, E2F6, EBPL, ECH1, EDEM2, EEF1AKMT2, EEF1B2, EFEMP1, EFEMP2, EFHD1, EFNA3, EGLN2, EHBP1-AS1, EIF2AK3, EIF2AK3-DT,
ELAVL1, ELMOD2, ELOVL7, EMX1, EN1, ENDOG, ENKUR, ENOSF1, ENSG00000120341, ENSG00000151067, ENSG00000174840, ENSG00000198948, ENSG00000213467, ENSG00000217404, ENSG00000223725, ENSG00000223813, ENSG00000224157, ENSG00000224366, ENSG00000225978, ENSG00000226864, ENSG00000227383, ENSG00000228288, ENSG00000228293, ENSG00000228318, ENSG00000228624,
ENSG00000229107, ENSG00000229922, ENSG00000230021, ENSG00000230630, ENSG00000230658, ENSG00000230955, ENSG00000231547, ENSG00000231764, ENSG00000233225, ENSG00000233529, ENSG00000234494, ENSG00000234636, ENSG00000235819, ENSG00000235911, ENSG00000235924, ENSG00000236035, ENSG00000236643, ENSG00000237438, ENSG00000239112, ENSG00000245322, ENSG00000245468, ENSG00000245526, ENSG00000245750, ENSG00000245958, ENSG00000248587,
ENSG00000248949, ENSG00000249599, ENSG00000250400, ENSG00000250629, ENSG00000250666, ENSG00000253677, ENSG00000253858, ENSG00000255439, ENSG00000256206, ENSG00000257126, ENSG00000258017, ENSG00000258457, ENSG00000258539, ENSG00000259132, ENSG00000259474, ENSG00000259589, ENSG00000260404, ENSG00000260498, ENSG00000260815, ENSG00000260927, ENSG00000261717, ENSG00000261886, ENSG00000262633, ENSG00000263963, ENSG00000264057,
ENSG00000264538, ENSG00000267228, ENSG00000267360, ENSG00000267598, ENSG00000267676, ENSG00000268173, ENSG00000268186, ENSG00000269303, ENSG00000270316, ENSG00000271784, ENSG00000274605, ENSG00000274915, ENSG00000276206, ENSG00000277994, ENSG00000278952, ENSG00000279065, ENSG00000279071, ENSG00000279865, ENSG00000280414, ENSG00000280607, ENSG00000280916, ENTREP2, EPHA3, ERC1, ERCC4,
ERG, ERI1, EVX2, EXD1, EXOC4, EXPH5, EXTL3, FAF2, FAM107B, FAM135A, FAM161B, FAM216A, FAM228B, FAM47E, FAM47E-STBD1, FAM87B, FBRS, FBXL18, FBXO15, FCF1, FEZF1-AS1, FGF1, FGF10-AS1, FHL2, FITM2,
FMC1, FMC1-LUC7L2, FMO4, FOXA1, FOXC2, FOXD3-AS1, FOXG1, FOXI3, FOXO3, FOXP1-AS1, FRG1HP, FRMD4A, FUS, GABRA6, GABRB2, GAR1, GAR1-DT, GAS5, GAS7, GATA3, GATA3-AS1, GATAD1, GBA1, GCFC2, GCSH,
GFI1, GFPT2, GLB1L3, GMCL1, GMEB1, GNA11, GNAI2, GNAO1, GNAO1-DT, GNAS, GNAT1, GNB5, GOSR2, GPAM, GPI, GPN3, GPR85, GPRASP3, GPX8, GRAMD1A, GRHL2, GRINA, GSDMD, GSK3B, GSK3B-DT,
GSTCD, GTF2F2, GTF2H4, GTF2IP12, GYS1, H3-3B, HACD3, HAR1B, HAUS1, HDAC5, HDAC9, HEY1, HIVEP3, HLA-C, HLF, HOTAIR, HOXA2, HOXB-AS4, HOXB3, HOXB7, HOXB8, HOXC12, HPGD, HSCB, HSPBAP1,
IDH3B, IER3IP1, IFI6, IFT140, IFT38, IFT70A, IFTAP, IGDCC4, IGF2BP1, IGF2BP3, IGFBP5, IGFBP6, IGHMBP2, IGSF10, IGSF9B, IL17D, INO80B, INO80B-WBP1, INTS10, INTS12, IQGAP2, IQUB, IREB2, ITGA3, ITGB5,
ITM2B, ITPR2, KANSL3, KBTBD11-AS1, KCTD1, KCTD10, KCTD9, KIAA0319L, KIAA1191P2, KIAA1586, KIAA2012, KIF9, KLHL18, KLHL20, KLHL7, KLHL8, KLRG1, KRR1, KRT8, KYAT1, LBX1-AS1, LEF1-AS1, LGALS8, LGALS8-AS1, LGI3,
LGI4, LHPP, LHX1, LHX1-DT, LHX6, LHX8, LIMD2, LIN28B, LIN28B-AS1, LINC00662, LINC01115, LINC01133, LINC01143, LINC01315, LINC01391, LINC01569, LINC01607, LINC01775, LINC01972, LINC02453, LINC02541, LINC02987, LMAN2, LMTK2, LNC-LBCS,
LOC100506929, LOC102723971, LOC105370777, LOC105372558, LOC105375070, LOC646012, LOXL3, LPIN3, LRCH3, LRRC43, LRRC51, LRRC8A, LSG1, LSM4, LSM8, LUC7L2, LYN, LYST, M6PR, MACF1, MAIP1, MAP1LC3A, MAPK10, MAPK11, MAPK3,
MAPK8IP3, MAPRE1, MARK2, MAST2, MAST4, MAZ, MB, MBD1, MBD2, MBOAT7, MCM2, MCOLN1, MCRIP2, MDM4, MECOM, MED11, MED20, MEGF8, MEPCE, Metazoa_SRP, METTL2B, MGAT4A, MIA2, MICU1, MINDY3,
MIPOL1, MIR17HG, MIR1915, MIR1915HG, MIR199A2, MIR3190, MIR320A, MIR4311, MIR5188, MIR6068, MIR9-1, MIR9-1HG, MLEC, MLH3, MMACHC, MMP19, MMP24, MOB3A, MPLKIP, MPP1, MRNIP, MRNIP-DT, MRPL51, MRPS18A, MSH5,
MSTO1, MT-CYB, MT-ND1, MT-ND4, MT-ND4L, MT-ND6, MT-TA, MT-TC, MT-TE, MT-TH, MT-TL1, MT-TL2, MT-TN, MT-TR, MT-TS2, MT-TT, MT-TY, MTCO3P12, MTF1, MTF2, MTHFD2L, MTMR4, MTND4P24, MTND5P11, MTTP,
MX1, MXI1, MYH11, MYO9B, NAA16, NAA35, NAA50, NASP, NAT16, NCAPD2, NCBP3, NDST1, NDUFA9, NDUFB10, NDUFS1, NECAP1, NEK3, NEUROG2, NFIB-AS1, NGDN, NGFR, NHLH2, NHLRC2, NIPAL1, NIT1,
NKX2-4, NKX2-6, NKX6-1, NME1, NME1-NME2, NMNAT1, NR1H2, NR2F1, NR2F1-AS1, NR5A2, NRN1, NSUN4, NT5DC4, NUBP2, NUMA1, NUP42, NXF1, OBI1, OLIG3, ORC3, OSGEP, OTX1, P2RX2, PAAF1, PABPC4,
PAFAH1B2, PALM2, PANK3, PAPLN, PAQR3, PARP10, PAX5, PAX6, PAX7, PAX9, PCCA, PCDH10, PCDH10-DT, PCDH19, PCYT1A, PDE4C, PDGFRL, PDLIM1, PDS5A, PDZD8, PER1, PEX1, PEX2, PFKFB2, PGLS,
PHETA1, PHF11, PHF14, PHLDB1, PHOX2B, PIAS4, PIGL, PIK3C3, PIK3R2, PIMREG, PIP4K2C, PITPNM3, PKIA, PLP1, PLPP6, PLXNA4, PNPO, POLG, POLG-DT, POLH, POLR1G, POLR2B, POM121, POT1, POU2F2,
POU4F1, PPP1R13L, PPP1R9A, PRELID3B, PREX2, PRKCI, PRKCZ-AS1, PRLR, PRP4K, PRPF40B, PRPF8, PRR15, PSIP1, PSMA1, PSMC4, PSMD14, PSMD14-DT, PSME3IP1, PSORS1C1, PTMS, PTPRK, PTPRZ1, QRICH1, RAB11A, RAB27A,
RAB29, RAB43, RAB8A, RABEP2, RABL3, RAD23A, RAD51AP2, RAD51B, RAET1L, RARS2, RBCK1, RBFOX2, RBM17, RCC1, RESF1, RFX2, RHBDL3, RHOF, RIMOC1, RINT1, RLF, RLIG1, RMRP, RN7SKP241, RNA5SP240,
RNF13, RNF19B, RNF220, RNF6, RNU2-37P, RNU6-1073P, RNU6-2, RNU6-551P, RNU6-563P, RNVU1-3, RNY3P4, ROBO3, RORA-AS1, RORB, RPGRIP1L, RPL11, RPL22L1, RPL23AP79, RPL26L1, RPL26L1-AS1, RPL28, RPL7AP60, RPS15, RPS25, RPS4X,
RPS6, RPUSD3, RRP15, RSRP1, RTF1, RUBCN, RUNX3, RUVBL1, RUVBL1-AS1, SATB2, SAV1, SC5D, SDC2, SEC23IP, SENP5, SEPHS1P6, SEPHS2, SEPTIN11, SERTAD1, SETMAR, SF3B6, SFPQ, SFRP1, SFRP2, SGMS1,
SH2B1, SH2D6, SHANK2, SHISA5, SHMT1, SIRT1, SKI, SKOR2, SLC12A4, SLC15A1, SLC15A4, SLC16A10, SLC22A20P, SLC25A20, SLC25A3, SLC25A35, SLC25A46, SLC2A3, SLC37A4, SLC3A2, SLC44A2, SLC7A2, SLC8A2, SLFN13, SLN,
SMARCC2, SMCO1, SMYD4, SNAP23, SNCA, SNHG1, SNHG3, SNHG32, SNORA24B, SNORD25, SNORD26, SNORD27, SNORD48, SNRNP70, SNX31, SOD1, SOWAHA, SOX2, SOX2-OT, SOX3, SPAG17, SPAG7, SPATS2, SPINT2, SPRY1,
SPSB3, SREK1, SSBP1, STAM2, STAU2-AS1, STIMATE, STIMATE-MUSTN1, STING1, STK11, STK3, STMND1, STON2, SUB1, SUCLG1, SUGCT, SULF2, SULT1B1, SUZ12, SVIL, SYPL2, SYT1, TAF1, TAF3, TAF5LP1, TAL1,
TANC2, TARID, TBC1D19, TBR1, TBX20, TENM4-AS1, TENT4A, TEX2, TEX30, TFAP2A, TFG, TGFBI, TGOLN2, THBS4, THNSL1, TIMM21, TLCD2, TLE2, TLK2, TLX2, TMED9, TMEFF2, TMEM115, TMEM150C, TMEM170A,
TMEM176A, TMEM178A, TMEM184B, TMEM232, TMEM259, TMEM42, TMOD1, TMTC1, TNNT1, TNPO1, TNPO2, TNRC6B, TOMM40, TOMM40L, TP53RK, TPD52, TPR, TPRA1, TRABD, TRAPPC14, TRAPPC4, TRAPPC6A, TRBV13, TRGV7, TRIM36,
TRIM54, TRIO, TRIOBP, TRIP11, TRPC6, TSEN34, TSLIG3B, TTC23, TTLL1, TUBA1B, TUBA3GP, TXNIP, TXNRD1, TYW5, U2AF2, UBAC2-AS1, UBC, UBE2Q1, UBE2V1, UBE2Z, UBE3B, UBE4A, UBL7-DT, UBXN1, UBXN6,
UFC1, UGGT2, UNC5CL, UNC80, URGCP, UTP3, VARS2, VGLL2, VKORC1, VMP1, VSNL1, WDR59, WDR74, WDR91, WEE2-AS1, WIF1, WRAP73, WT1-AS, XPO4, XPO5, XPOTP1, YIPF6, YOD1, Y_RNA, ZBTB17,
ZBTB24, ZBTB3, ZBTB37, ZC3H13, ZCWPW1, ZDBF2, ZFAND2A, ZFAND2A-DT, ZFYVE28, ZIC2, ZIC4, ZNF106, ZNF114, ZNF140, ZNF213, ZNF213-AS1, ZNF3, ZNF350, ZNF385D, ZNF438, ZNF439, ZNF451, ZNF490, ZNF554, ZNF569,
ZNF570, ZNF585B, ZNF598, ZNF608, ZNF682, ZNF701, ZNF786, ZNF805, ZNF833P, ZNF843, ZNHIT2, ZNHIT3, ZRSR2
